Organism: Mus musculus
Source: Gene Ontology annotations
Aspect: cellular component
Evidence codes: IBA biological aspect of ancestor

Genes annotated directly: part of, IBA (5):
Becn1, Becn2, Pik3c3, Pik3r4, Uvrag

GO term: phosphatidylinositol 3-kinase complex, class III, type II
A class III phosphatidylinositol 3-kinase complex that is involved in vacuolar protein sorting (VPS) via endosomes. In budding yeast, this complex consists of Vps30p, Vps34p, Vps38 and Vps15p.
Identifier: GO:0034272
Parent terms: is a phosphatidylinositol 3-kinase complex, class III
